# PD232278

Organism: Homo sapiens
Source: Probes & Drugs

Targets (4):
- HTT (huntingtin): biochemical pActivity 4.75
- LMNA (lamin A/C): biochemical pActivity 4.5
- RORC (RAR related orphan receptor C): biochemical pActivity 4.85
- TIMM23 (translocase of inner mitochondrial membrane 23): biochemical pActivity 4.96
